Organism: Homo sapiens
Source: KEA3, STRING library
Content: functional partners from STRING

Associated proteins (791):
A1BG-AS1 AAK1 ABCC3 ABCE1 ABHD6 ACTB ACTG1 ADNP AFF4 AGGF1 AGR3 AGXT2 AHI1 ALDH7A1 ALG6 AMBRA1 ANKHD1 ANKRA2 ANKRD10 ANKRD12 ANKRD17 ANKRD49 ANTXR2 APC APOBEC2
AREL1 ARFGEF1 ARGLU1 ARHGAP19 ARID3B ARID4A ARID4B ARIH2 ARL5A ARMC10 ASCC1 ASH1L ATAD2 ATAD2B ATRX AURKB BAZ1B BAZ2A BAZ2B BBS9 BCAR3 BCAS2 BCLAF1 BLTP3A BOLL
BPTF BRD1 BRD4 BRPF1 BRPF3 BRSK1 BRSK2 BTAF1 BTBD19 BTBD9 BTN3A2 BUB1 BUB3 C1GALT1 C1QA C1QC CAND1 CCAR1 CCAR2 CCNL1 CCNL2 CCNT2 CD2BP2 CD53 CDC14A
CDC14B CDC5L CDIP1 CDKN3 CELF3 CENPC CEP152 CEP295 CEP78 CFAP52 CHAF1A CHD1 CHUK CIRBP CKMT1A CKMT1B CLASRP CLINT1 CLK1 CLK2 CLK3 CLK4 CNOT1 CNOT2 CNOT7
CNOT8 CNOT9 CPSF2 CPSF3 CPSF4 CPSF6 CPSF7 CREBZF CRNKL1 CSDC2 CSNK1G3 CSNK2A1 CSNK2A2 CSNK2A3 CSNK2B CSPP1 CSTF2 CSTF2T CTDP1 CTR9 CUL4A CWC22 CWC27 CYSTM1 DAZL
DCAF10 DCAF11 DCAF7 DCAF8 DDX10 DDX17 DDX18 DDX23 DDX28 DDX31 DDX39A DDX39B DDX3X DDX46 DDX47 DDX5 DDX55 DEK DHX15 DHX16 DHX36 DHX38 DHX8 DHX9 DIDO1
DMTF1 DNAJC1 DNAJC2 DNAJC6 DNAJC8 DNASE1L3 DONSON DOT1L DUSP1 DUSP10 DUSP12 DUSP13B DUSP14 DUSP15 DUSP16 DUSP18 DUSP19 DUSP2 DUSP21 DUSP22 DUSP23 DUSP26 DUSP28 DUSP29 DUSP3
DUSP4 DUSP5 DUSP6 DUSP7 DUSP8 DUSP9 DYRK1A DYRK4 EBLN1 EEF1A2 EEF1E1 EEF1G EEF2 EFL1 EFTUD2 EHD4 EHMT1 EHMT2 EIF3A EIF3D EIF4A3 EIF4B EIF4H ENSA EP400
EP400P1 EPHX1 EPM2A ERBB2 EXOSC9 FAM50A FAM50B FAM76B FAR1 FBXO21 FBXO30 FBXO42 FBXO9 FGGY FNBP4 FOXP4 FRYL GAK GALNT13 GAPDH GFM1 GGCT GK GK2 GK5
GLRX3 GNB3 GOSR2 GPATCH2 GPATCH2L GPBP1 GPD2 GSK3A GSPT1 GYG1 GYG2 H1-2 HACE1 HECTD3 HIPK3 HLTF HMCN1 HMCN2 HMG20A HNRNPA0 HNRNPA1 HNRNPA1L2 HNRNPA2B1 HNRNPA3 HNRNPAB
HNRNPC HNRNPCL1 HNRNPCL2 HNRNPD HNRNPDL HNRNPF HNRNPH1 HNRNPH2 HNRNPH3 HNRNPL HNRNPM HNRNPR HSCB HSF1 HSF2 HSF4 HSFX1 HSFX2 HSP90AA1 HSPA12A HSPA12B HTATSF1 HUWE1 HYOU1 ICE1
IGHMBP2 IMMP1L INO80D INTS8 JARID2 KATNA1 KATNAL1 KATNAL2 KHDC4 KIAA0319 KIAA0319L KIFC1 KLF13 KLF14 KLHDC1 KLHDC10 KLHDC2 KLHDC8A KLHDC9 KMT2A KMT2B KMT2D KMT5B KMT5C KPNA1
KPNA3 KRI1 LAMA4 LATS1 LBR LEF1 LEKR1 LEMD3 LEO1 LGI3 LRPPRC LRRC10B LRRC8C LRRK2 LSM14A LSM2 LSM3 LSM6 LUC7L LUC7L2 LUC7L3 LYPLAL1 MACROH2A1 MACROH2A2 MAGOH
MAP3K1 MAP3K14 MAP3K19 MAP3K2 MAP3K3 MAP3K7 MAPK1 MAPK12 MAPK3 MAPK4 MAPK6 MAPK7 MAST1 MATR3 MBNL2 MBNL3 MCTS1 MED23 MEF2A MEF2B MEF2C MEF2D MEN1 METTL3 MFAP1
MGAT4A MGAT4B MGAT4D MIA3 MIIP MLLT10 MLLT6 MON1A MON2 MPHOSPH8 MRPL41 MRPL42 MRPL47 MRPL54 MRPS23 MTREX MYEF2 NAP1L1 NAP1L4 NCAPH2 NCBP2 NCCRP1 NCOA5 NCOR1 NDC80
NEMF NF1 NFKB1 NIBAN2 NIFK NIPBL NISCH NKAIN2 NKAPD1 NKTR NOVA1 NSD1 NSRP1 NT5C2 NT5DC4 NUB1 NUDT18 NUDT21 NUDT3 NUDT4 NUP153 NUP37 NWD1 NXN OGT
ONECUT2 OPN4 PAAF1 PABPN1 PAF1 PAFAH1B1 PAPOLA PASK PATZ1 PAXBP1 PAXIP1 PBRM1 PCF11 PCM1 PDIK1L PER3 PES1 PHF12 PHF20L1 PHF3 PHIP PLAC1 PLEC PLK1 PLK2
PLK3 PLK4 PLK5 PLRG1 PNISR PNN POLR1H POLR2B POLR2E POLR3D POLRMT POTEF PPIG PPIL2 PPP1CA PPP1CB PPP1CC PPP1R12A PPP2R2C PPP4C PPP4R3A PPP4R3B PPP5C PPP5D1P PPP6C
PPWD1 PQBP1 PRKACA PRKACB PRKACG PRKCD PRKX PRPF18 PRPF19 PRPF3 PRPF31 PRPF38A PRPF38B PRPF39 PRPF4 PRPF40A PRPF40B PRPF6 PRPF8 PRRC2C PRXL2A PSMB8 PSMC1 PSMC2 PSMC3IP
PSMC5 PTAR1 PTEN PTGR1 PTPDC1 PTPN12 PTPN13 PTPN23 PTPN4 PTPRA PXDC1 RABEPK RABGGTB RALY RALYL RANBP2 RASA2 RAVER1 RBBP4 RBBP6 RBBP7 RBM10 RBM17 RBM18 RBM23
RBM24 RBM25 RBM28 RBM3 RBM34 RBM38 RBM39 RBM4 RBM42 RBM47 RBM5 RBM6 RBM8A RBMX RBPMS2 RCAN1 RCAN2 RCAN3 RCHY1 REM1 RIOK1 RIOK2 RIPK4 RNASEL RNF11
RNF138 RNF20 RNF40 RNPS1 RPL18A RPL4 RPL5 RPS10 RPS11 RPS18 RPS6KB1 RPS8 RRP12 RRP36 RRP8 RSF1 RSRC2 RSRP1 RWDD2A SAFB SAFB2 SARAF SART1 SART3 SCAF11
SCAF8 SEC24A SEC24B SEC63 SENP6 SEPTIN2 SEPTIN9 SERHL2 SERPINB9 SET SETD2 SETD6 SETDB1 SF3A1 SF3A2 SF3A3 SF3B1 SF3B5 SFI1 SFN SFPQ SFSWAP SGPP1 SH2D3C SHPK
SIRT1 SIRT5 SIRT7 SLC22A23 SLC25A3 SLC25A4 SLC7A10 SLF1 SLIRP SLK SLTM SLU7 SMARCA1 SMARCA4 SMARCA5 SMC3 SMC5 SMC6 SMG1 SMNDC1 SMPD1 SMPDL3A SMPDL3B SMU1 SNRNP200
SNRNP27 SNRNP35 SNRNP40 SNRNP70 SNRPB SNRPD1 SNRPF SNU13 SNW1 SON SP6 SPAG16 SPP1 SPZ1 SREK1 SRF SRPK1 SRPK2 SRPK3 SRRM1 SRRM2 SRRM3 SRSF1 SRSF10 SRSF11
SRSF12 SRSF2 SRSF3 SRSF4 SRSF5 SRSF6 SRSF7 SRSF9 SSH1 SSH2 SSH3 STK38 STK38L STK40 STYX STYXL1 STYXL2 SUCLA2 SUGP1 SUPT16H SYF2 SYNCRIP SYNE1 SYNE2 TAF1D
TAF2 TARDBP TASOR2 TBC1D31 TCEA1 TCEA2 TCERG1 TCERG1L TCF7 TCF7L1 TCF7L2 TEAD3 TET3 TFIP11 THAP10 THNSL1 THNSL2 THOC1 THOC2 THRAP3 TIA1 TIAL1 TIMMDC1 TLE1 TLK1
TMX3 TNPO1 TNPO2 TNRC6B TNS1 TNS2 TNS3 TNS4 TOPBP1 TOR1A TOR1B TPM3 TPR TPTE TPTE2 TRA2A TRA2B TRIB1 TRIB2 TRIB3 TRIM23 TRIP12 TRMT11 TRMT13 TRNAU1AP
TRRAP TSR3 TSSK2 TSSK3 TSSK4 TTC13 TTC14 TTR TYK2 U2AF2 U2SURP UBA2 UBR5 URI1 USP1 USP15 USP16 USP18 USP24 USP25 USP28 USP34 USP39 USP40 USP41P
USP47 USP48 USP7 USP9X USPL1 UTP14A UTP14C UTP25 VAMP1 WAC WBP4 WDR13 WDR27 WDR38 WDR49 WDR5 WDR59 WDR5B WDR73 WDR88 WDR90 WEE1 WSB1 WSB2 XAB2
XPO4 XPR1 YTHDC1 YTHDC2 YWHAB YWHAE YWHAG YWHAH YWHAQ YWHAZ YY1 ZBTB1 ZBTB11 ZBTB35 ZC3H11A ZC3H11D ZC3H13 ZCCHC8 ZCRB1 ZFC3H1 ZMAT2 ZMIZ1 ZMYM2 ZNF12 ZNF148
ZNF184 ZNF195 ZNF2 ZNF200 ZNF410 ZNF451 ZNF625 ZNF638 ZNF692 ZNF792 ZNRF2 ZRANB2 ZXDA ZXDB ZXDC ZZZ3

Kinase: PRPF4B (pre-mRNA processing factor kinase PRP4K)
